Organism: Candida tropicalis MYA-3404
Source: Gene Ontology annotations
Aspect: biological process
Evidence codes: IEA electronic annotation

Genes annotated directly: acts upstream of or within, IEA (4):
BRG1, RFX2, SFL2, UME6

GO term: mating type switching
The conversion of a single-cell organism from one mating type to another by the precise replacement of a DNA sequence at the expressed mating type locus with a copy of a sequence from a donor locus.
Identifier: GO:0007533
Parent terms: is a mating type determination; is a reproductive process in single-celled organism
